Organism: Bos taurus
Source: Gene Ontology annotations
Aspect: molecular function
Evidence codes: IBA biological aspect of ancestor; IDA direct assay; IEA electronic annotation; ISS sequence or structural similarity

Genes annotated directly (9):
- ALOX5AP (arachidonate 5-lipoxygenase activating protein): enables, IBA
- GPX1: enables, IDA PMID:23507046; IEA; ISS; IBA
- GPX3: enables, IEA; ISS; IBA
- GPX4: enables, IEA; ISS; IBA
- GPX5: enables, IEA; IBA
- LTC4S (leukotriene C4 synthase): enables, IBA
- MGST2: enables, ISS; IBA
- MGST3: enables, IBA; IEA
- PTGES (prostaglandin E synthase): enables, ISS

Genes annotated directly: enables, IEA (8):
GSTK1, GPX2, GPX7, A0AAA9S7P6, CP, LOC783879, MGST1, GPX8

GO term: glutathione peroxidase activity
Catalysis of the reaction: 2 glutathione + H2O2 = oxidized glutathione + 2 H2O.
Identifier: GO:0004602
Parent terms: is a peroxidase activity
